Organism: Rattus norvegicus
Source: Reactome, Enrichment Map gene sets
Note: members projected from human orthologs

Genes (53):
Adrm1, Anapc1, Anapc10, Anapc15, Anapc16, Anapc2, Anapc4, Anapc5, Anapc7, Cdc16, Cdc23, Cdc26, Cdc27, Fzr1, Psma1, Psma2, Psma3, Psma4, Psma5, Psma6, Psma7, Psmb1, Psmb2, Psmb3, Psmb4,
Psmb5, Psmb6, Psmb6l1, Psmb7, Psmc1, Psmc2, Psmc3, Psmc4, Psmc5, Psmc6, Psmd1, Psmd11, Psmd12, Psmd13, Psmd14, Psmd2, Psmd3, Psmd6, Psmd7, Psmd8, Rps27a, Ubb, Ubbl1, Ubc, Ube2c,
Ube2d1, Ube2e1, Ube2s

Pathway: Autodegradation of Cdh1 by Cdh1:APC C
Identifier: R-RNO-174084.1
